molecular function activator activity
Saccharomyces cerevisiae S288C, Gene Ontology annotations

A molecular function regulator that activates or increases the activity of its target via non-covalent binding that does not result in covalent modification to the target.

Identifier: GO:0140677
Parent terms: is a molecular function regulator activity
Child terms with annotated genes: ATPase activator activity (23); enzyme activator activity (150); signaling receptor activator activity (4); transcription regulator activator activity (2)
Aspect: molecular function
Evidence codes: EXP inferred from experiment

Genes annotated directly (1):
- SNF1 (AMP-activated serine/threonine-protein kinase catalytic subunit SNF1): enables, EXP PMID:20823513

Further genes annotated to more specific terms (179):
AGE1, AGE2, AHA1, AMA1, APJ1, ARC1, ARF3, ASF1, ATG12, ATG17, ATG18, ATG5, BAG7, BEM1, BEM2, BEM3, BFA1, BLM10, BMH1, BPH1, BRO1, BUB2, BUD2, BUD6, BUR2,
BZZ1, CDC20, CDC39, CDH1, CIN1, CIN2, CKS1, CTK2, CUE1, DBF4, DCP1, DCS1, DDC1, DNA2, DPB11, DPB2, DPB3, DPB4, DPM2, DRN1, ECM25, ESF2, FRQ1, GCN1, GCS1,
GLC8, GLE1, GLO3, GSR1, GTB1, GTS1, GYL1, GYP1, GYP5, GYP6, GYP7, GYP8, HCH1, HLJ1, HOP2, HRQ1, HYM1, IML1, IQG1, IRA1, IRA2, ISU1, JAC1, JJJ1, KAR4,
LRG1, LST4, LST7, LST8, MAS2, MDJ1, MDJ2, MDM20, MDR1, MF(ALPHA)1, MF(ALPHA)2, MFA1, MFA2, MGS1, MND1, MNN4, MOB1, MOB2, MSB3, MSB4, MTE1, NAP1, NAT1, NEL1, NET1,
NPR2, PAM18, PEX12, PEX22, POL30, PRE1, PSY2, PUP3, PXR1, RAD9, RCL1, RGA1, RGA2, RGD1, RGD2, RGD3, RGS2, RHB1, RHO1, RIM1, RLP24, RMI1, RNA1, RPP1A, RPP1B,
RPP2A, RPP2B, RRD1, RRD2, RTS1, SAC7, SAE2, SCJ1, SDH8, SDS22, SEC17, SEC23, SED4, SGF11, SGF73, SHC1, SKT5, SLI15, SNF4, SPO13, SPP2, SPS18, SQS1, SRO7, SRO77,
SRS2, SSK1, SSP2, SST2, STD1, STM1, SUS1, TFB2, TFB3, TFG1, THO1, TIF4631, TIF4632, TIF5, TIP41, TMA17, TOF2, TRM112, TRM82, TSC3, UTP14, VAC7, VFA1, VPS75, VTA1,
XDJ1, YDJ1, YPI1, ZNG1
